GTPase activity
Gallus gallus, Gene Ontology annotations

Catalysis of the reaction: GTP + H2O = GDP + H+ + phosphate.

Identifier: GO:0003924
Parent terms: is a ribonucleoside triphosphate phosphatase activity
Child terms with annotated genes: G protein activity (114); GTPase-dependent fusogenic activity (2)
Aspect: molecular function
Evidence codes: IBA biological aspect of ancestor; IEA electronic annotation; ISS sequence or structural similarity

Genes annotated directly (4):
- ENTPD2 (ectonucleoside triphosphate diphosphohydrolase 2): enables, ISS; IEA
- MTG1 (mitochondrial ribosome associated GTPase 1): enables, IBA; IEA
- RRAGD (Ras-related GTP binding D): enables, IBA; IEA
- SRP54 (signal recognition particle 54): contributes to, IBA; IEA | enables, IEA

Genes annotated directly: enables, IEA (131):
- A0A8V0X650
- A0A8V0XVD9
- A0A8V0YM68
- A0A8V0ZRK3
- ABCE1 (ATP binding cassette subfamily E member 1 (L blood group))
- ARF1 (ADP ribosylation factor 1)
- ARF3 (ADP ribosylation factor 3)
- ARF4 (ADP ribosylation factor 4)
- ARF5 (ADP-ribosylation factor 5)
- ARFRP1 (ADP ribosylation factor related protein 1)
- ARHGAP35 (Rho GTPase activating protein 35)
- ARHGAP5 (Rho GTPase activating protein 5)
- ARHGDIB (Rho GDP dissociation inhibitor beta)
- ARL10 (ADP ribosylation factor like GTPase 10)
- ARL11 (ADP ribosylation factor like GTPase 11)
- ARL13A (ADP ribosylation factor like GTPase 13A)
- ARL13B (ADP ribosylation factor like GTPase 13B)
- ARL14 (ADP ribosylation factor like GTPase 14)
- ARL15 (ADP ribosylation factor like GTPase 15)
- ARL16 (ADP ribosylation factor like GTPase 16)
- ARL2 (ADP-ribosylation factor-like 2)
- ARL3 (ADP ribosylation factor like GTPase 3)
- ARL4A (ADP ribosylation factor like GTPase 4A)
- ARL4C (ADP ribosylation factor like GTPase 4C)
- ARL5A (ADP ribosylation factor like GTPase 5A)
- ARL5B (ADP ribosylation factor like GTPase 5B)
- ARL8A (ADP ribosylation factor like GTPase 8A)
- ARL8B (ADP ribosylation factor like GTPase 8B)
- ARL8BL (ADP-ribosylation factor-like 8B-like)
- ARL9 (ADP ribosylation factor like GTPase 9)
- ATL1 (atlastin GTPase 1)
- CBWD1 (COBW domain containing 1)
- CRYBG3 (crystallin beta-gamma domain containing 3)
- DAPK1 (death-associated protein kinase 1)
- DRG1 (developmentally regulated GTP binding protein 1)
- DRG2 (developmentally regulated GTP binding protein 2)
- EEFSEC (eukaryotic elongation factor, selenocysteine-tRNA specific)
- EHD3 (EH domain containing 3)
- EHD4 (EH domain containing 4)
- EIF5B (eukaryotic translation initiation factor 5B)
- ENTPD7 (ectonucleoside triphosphate diphosphohydrolase 7)
- GCH1 (GTP cyclohydrolase 1)
- GEM (GTP binding protein overexpressed in skeletal muscle)
- GN3L (G protein nucleolar 3 like)
- GNA11 (G protein subunit alpha 11)
- GNA12 (G protein subunit alpha 12)
- GNA13 (G protein subunit alpha 13)
- GNA14 (G protein subunit alpha 14)
- GNAI2 (G protein subunit alpha i2)
- GNAI3 (G protein subunit alpha i3)
- GNAL (G protein subunit alpha L)
- GNAO1 (G protein subunit alpha o1)
- GNAQ (G protein subunit alpha q)
- GNAS (GNAS complex locus)
- GNAT1 (G protein subunit alpha transducin 1)
- GNAT2 (G protein subunit alpha transducin 2)
- GNAT3 (G protein subunit alpha transducin 3)
- GNAZ (G protein subunit alpha z)
- GNB1 (G protein subunit beta 1)
- GNGT2 (G protein subunit gamma transducin 2)
- GNL2 (G protein nucleolar 2)
- GTPBP1 (GTP binding protein 1)
- GTPBP2 (GTP binding protein 2)
- GTPBP3 (GTP binding protein 3 (mitochondrial))
- GTPBP4 (GTP binding protein 4)
- GTPBP6 (GTP binding protein 6 (putative))
- GTPBP8 (GTP binding protein 8 (putative))
- GUF1 (GUF1 homolog, GTPase)
- HBS1L (HBS1 like translational GTPase)
- KRAS (KRAS proto-oncogene, GTPase)
- LOC107049991 (EH domain-containing protein 2-like)
- LOC770492 (ras-related and estrogen-regulated growth inhibitor-like)
- LRRK1 (leucine rich repeat kinase 1)
- LRRK2 (leucine rich repeat kinase 2)
- MFHAS1 (malignant fibrous histiocytoma amplified sequence 1)
- MRAS (muscle RAS oncogene homolog)
- MTIF2 (mitochondrial translational initiation factor 2)
- NKIRAS1 (NFKB inhibitor interacting Ras like 1)
- NKIRAS2 (NFKB inhibitor interacting Ras like 2)
- P09203
- P09206
- P09652
- RAB10L (Ras-related protein Rab-10-like)
- RAB11B (RAB11B, member RAS oncogene family)
- RAB12 (RAB12, member RAS oncogene family)
- RAB15 (RAB15, member RAS oncogene family)
- RAB1B (RAB1B, member RAS oncogene family)
- RAB25 (RAB25, member RAS oncogene family)
- RAB27A (RAB27A, member RAS oncogene family)
- RAB38 (RAB38, member RAS oncogene family)
- RAB3B (RAB3B, member RAS oncogene family)
- RAB40C (RAB40C, member RAS oncogene family)
- RAB4A (RAB4A, member RAS oncogene family)
- RAB5A (RAB5A, member RAS oncogene family)
- RAB7A (RAB7A, member RAS oncogene family)
- RAB7B (RAB7B, member RAS oncogene family)
- RAB9A (RAB9A, member RAS oncogene family)
- RAB9B (RAB9B, member RAS oncogene family)
- RABL6 (RAB, member RAS oncogene family-like 6)
- RAC3 (ras-related C3 botulinum toxin substrate 3 (rho family, small GTP binding protein Rac3))
- RALB (RAS like proto-oncogene B)
- RAP1A (RAP1A, member of RAS oncogene family)
- RASD1 (ras related dexamethasone induced 1)
- RASD2 (RASD family member 2)
- RASL10B (RAS like family 10 member B)
- RASL11A (RAS like family 11 member A)
- RASL11AL (ras-like protein family member 11A-like)
- RASL11B (RAS like family 11 member B)
- RASL12 (RAS like family 12)
- REM1 (RRAD and GEM like GTPase 1)
- RERGL (RERG like)
- RHOB (ras homolog family member B)
- RHOBTB2 (Rho-related BTB domain containing 2)
- RHOBTB3 (Rho related BTB domain containing 3)
- RHOF (ras homolog family member F, filopodia associated)
- RHOG (ras homolog family member G)
- RIT2 (Ras like without CAAX 2)
- RRAD (RRAD, Ras related glycolysis inhibitor and calcium channel regulator)
- RRAGC (Ras related GTP binding C)
- RRAS (related RAS viral (r-ras) oncogene homolog)
- SAR1B (secretion associated Ras related GTPase 1B)
- SRPRA (SRP receptor alpha subunit)
- TBCC (tubulin folding cofactor C)
- TRIM23 (tripartite motif containing 23)
- TUBB (tubulin beta class I)
- TUBB1 (tubulin beta 1 class VI)
- TUBB2A (tubulin, beta 2A class IIa)
- TUBB2B (tubulin beta 2B class IIb)
- TUBB3 (tubulin, beta 3 class III)
- TUBB4B (tubulin beta 4B class IVb)
- TUBB6 (tubulin beta 6 class V)

Genes annotated directly: enables, IEA; IBA (89):
A0A8V0XVE2, A0A8V0YDX6, A0A8V0Z084, A0A8V0ZT68, A0A8V1ABB1, AGAP1, AGAP3, ATL2, DIRAS1, DIRAS2, DNAJC27, DNM1, DNM1L, DNM3, EEF1A2, EFCAB4B, EFL1, EFTUD2, GBP1, GBP4L, GFM1, GFM2, GPN1, GSPT2, GTPBP10,
IFT27, LOC107056274, LOC121106469, LOC121106623, LOC121106625, LOC121106626, LOC121106627, MFN1, MFN2, MTG2, MX1, RAB11AL, RAB17, RAB18L, RAB19, RAB20, RAB21, RAB22A, RAB23, RAB24, RAB26, RAB28, RAB30, RAB31, RAB32,
RAB34, RAB35, RAB36, RAB37, RAB39A, RAB39B, RAB3A, RAB3C, RAB40B, RAB41, RAB42, RAB43, RAB44, RAB7L1, RAB8B, RABL2A, RAC1, RAC2, RALA, RAP2A, RAP2B, RASEF, RASL10A, RHOA, RHOBTB1,
RHOC, RHOD, RHOG2, RHOH, RHOJ, RHOQ, RHOU, RHOV, RIT1, RND2, RND3, RSG1, SAR1A, SRL

Genes annotated directly: enables, IEA; IBA; ISS (7):
- RHOT1 (ras homolog family member T1)
- LSG1 (large 60S subunit nuclear export GTPase 1)
- RAP1B (RAP1B, member of RAS oncogene family)
- OPA1 (OPA1, mitochondrial dynamin like GTPase)
- RAB11A (RAB11A, member RAS oncogene family)
- RAB14 (RAB14, member RAS oncogene family)
- RHOT2 (ras homolog family member T2)

Genes annotated directly: enables, IEA; ISS; IBA (14):
- RABL3 (RAB, member of RAS oncogene family like 3)
- RAB8A (RAB8A, member RAS oncogene family)
- NRAS (neuroblastoma RAS viral oncogene homolog)
- RAN (RAN, member RAS oncogene family)
- RAB33B (RAB33B, member RAS oncogene family)
- EEF1A1 (eukaryotic translation elongation factor 1 alpha 1)
- HRAS (HRas proto-oncogene, GTPase)
- RAB18 (RAB18, member RAS oncogene family)
- RAB5C (RAB5C, member RAS oncogene family)
- RAB5B (RAB5B, member RAS oncogene family)
- RAB2A (RAB2A, member RAS oncogene family)
- RAB6A (RAB6A, member RAS oncogene family)
- CDC42 (cell division cycle 42)
- EEF2 (eukaryotic translation elongation factor 2)

Genes annotated directly: enables, IBA (20):
- GIMD1 (GIMAP family P-loop NTPase domain containing 1)
- GIMAP7L5 (GTPase IMAP family member 7-like 5)
- A0A8V1A821
- LOC112529948 (GTPase IMAP family member 7-like)
- SEPTIN9 (septin 9)
- GIMAP8 (GTPase, IMAP family member 8)
- LOC120017337 (GTPase IMAP family member 7-like)
- SEPTIN14 (septin 14)
- SEPTIN4 (septin 4)
- SEPTIN3 (septin 3)
- SEPTIN2 (septin 2)
- GIMAP6 (GTPase, IMAP family member 6)
- SEPTIN2L (septin 2 like)
- SEPTIN6 (septin 6)
- SEPTIN7 (septin 7)
- BMS1 (BMS1, ribosome biogenesis factor)
- A0A8V1AFY1
- NUGGC (nuclear GTPase, germinal center associated)
- SEPTIN12 (septin 12)
- C3H8ORF80 (chromosome 3 open reading frame, human C8orf80)

Genes annotated directly: enables, IEA; ISS (6):
ARF6 ARL1 EIF2S3 GNAI1 RAB10 TUFM

Genes annotated directly: enables, ISS (6):
P09642, P09643, P09644, P09645, TUBA1A, TUBA8B

Further genes annotated to more specific terms (3):
GNG11, GNG5, GNG7
